# ZNF131 (zinc finger and BTB domain containing 35)

Organism: Homo sapiens
Source: ChEA3, GTEx co-expression library
Content: the 300 genes whose expression follows the factor's most closely across GTEx samples

Co-expressed genes (300):
TAF5, TRAPPC8, CEP76, WAPL, UTP18, USP42, TEX10, HSPA14, ESCO1, BRD1, SBNO1, USP37, PALB2, MTPAP, TBP, USP7, C10orf88, G2E3, USP1, TAF4, ZNF574, ANKLE2, RPP38, RRP1B, GTF3C4,
ARIH1, RIOK1, DR1, POLR2D, DNAJC2, KIAA0586, TLK2, RAE1, FANCM, EDRF1, ZFP91, PPM1D, ATRIP, SUV39H2, SENP1, TOPORS, WDR20, RNF168, OTUD4, GIGYF2, RBBP6, GTF2H1, ADNP-AS1, ZNF280C, NUP153,
TRIM13, CEP350, PAXIP1, TRIP12, TBCCD1, SMC3, BRPF1, MBTD1, NUP35, GMPS, CSNK1G1, MED13, TAF4B, CCNT1, KDM2A, ZNF567, OBI1, RFWD3, VPS26A, HAUS6, ZKSCAN5, CCDC138, UBTD2, CSE1L, PDCD11,
ARID2, NUP98, WDR53, MGA, GLE1, MED26, METTL14, ADNP, SETD2, PMS1, HMGXB4, TPP2, TRMT5, POLR3C, DBF4, ZBTB11, POLR1B, RFX7, ST7L, PPP4R3A, KATNA1, AHCTF1, WDR5, EZH2, GEMIN4,
NUP155, JARID2, BRAP, R3HCC1L, CCT2, RNF139, CNOT10, RNFT1, ZNF473, DDX10, CUL3, ACTR5, NUP88, ZNF829, GPC2, SMG7, SMC6, CEP72, POLE3, RNF6, MOCS3, RIF1, EP300, XPO5, TGS1,
SNW1, SCAF4, MORC2, DCAF1, LEMD3, VCF1, ZWILCH, TDRD6, BAG5, PMS2CL, COIL, KDM1A, EXOSC9, SPRTN, RBM27, CCDC126, TWNK, MYNN, SFMBT1, KDM5B, TFAM, THUMPD3, KHSRP, CNOT1, ZCCHC8,
FBXO11, SART3, RNF138, QRICH1, LCORL, MEIOC, MSL3B, FIP1L1, PSMG1, ANKRD28, NSD1, KANSL2, PIP5K1A, PSPC1, DIS3, SNIP1, TPR, HYLS1, ZC3H18, CUL1, FAM3A, PRPF40A, GAPVD1, SLX4, SETD1A,
MIS18A, INTS7, TEX14, TEX30, ZBTB24, LSM14B, WDR43, LRRC37B, C3orf38, PIAS2, ERCC4, CCDC77, SMG1, NUFIP1, CENPU, MCMDC2, MEX3C, POLE, SAP130, ORC2, SUPT16H, ZNF398, NUP188, CPSF3, ZMYND19,
SCAND3, FAM220A, SASS6, PIWIL2, CTDSPL2, TOPBP1, FARP2, BTBD18, ZNF420, ZFAND4, TDP1, YRDC, DDX20, SETDB1, BRME1, NOM1, MAPKBP1, TRMT6, SUZ12, MKRN2, MAPK6, TCERG1, SYCE2, WDR13, WDR3,
ZW10, RALGPS2, IPO5, KLHL11, STAG3, TRIM33, EID3, C2orf42, LYAR, CEBPZ, DCAF10, MRGBP, NGLY1, ZNF543, INTS2, SIRT1, KASH5, C1orf146, ANKRD61, RAPGEF6, RAD17, MED1, MTBP, CARNMT1, LIG3,
AMMECR1L, TEX12, LRIF1, PCF11, INTS6, SPATS2, USP32, IPO4, GCC1, ZNF646, ZNF202, MIEF1, KRT10-AS1, POC5, NOL11, DOT1L, DBIL5P, BMS1, TUT4, KCNV2, TP53RK, HSF2BP, SEC22A, AUNIP, MALINC1,
NRDC, DCST1, CCDC117, HORMAD1, XRCC6, DNMT1, FAM193A, POLB, MEPCE, SLC35E4, RNF32, PPM1J, DCAF4L1, YEATS4, CATSPER2, DRG1, EDC3, KAT7, CDK12, RALGAPB, CAPRIN1, ZC3H14, PPHLN1, UTP6, YTHDF2
